Organism: Homo sapiens
Source: HGNC gene groups

Members (152):
RAPGEF6, MPDZ, MAGI3, TIAM1, HTRA1, MPP4, LMO7, PDZPH1P, PARD6B, APBA3, CASK, FRMPD2, SNTG2, MAST2, PARD3B, SNTB2, GORASP1, CNKSR1, MPP3, GRIP1, LIN7C, CARD11, PDZD11, PALS1, FRMPD4,
SDCBP, GIPC2, SDCBP2, AFDN, GORASP2, NHERF4, PARD6G, LIN7B, CARD14, PICK1, SHANK2, FRMPD1, USH1C, TIAM2, NOS1, DVL3, ERBIN, SIPA1, PSMD9, PDLIM1, RIMS2, MAST4, SHROOM4, PDZD7, PDZD8,
DLG3, PDZD2, SNTG1, CNKSR2, MAGI1, LIMK1, PDZRN3, RGS12, DLG4, PTPN4, RGS3, PDLIM5, APBA1, MPP7, RHPN1, PDLIM3, RIMS1, SNX27, LIMK2, LRRC7, GOPC, PDZRN4, SCRIB, PTPN13, NHERF2,
DVL2, PDZD9, SHANK1, MYO18A, PPP1R9A, LDB3, PDLIM2, DVL1, AHNAK2, MAST1, MAGIX, GIPC3, LNX1, TJP1, PDZD4, SHANK3, RHPN2, PARD3, TJP2, DLG5, RAPGEF2, ARHGAP21, HTRA4, ARHGEF11, SIPA1L3,
APBA2, MAST3, FRMPD2B, STXBP4, SHROOM3, SIPA1L1, FRMPD3, CNKSR3, LIN7A, GRIP2, ARHGAP23, PALS2, INTU, PCLO, DEPTOR, PRX, TAMALIN, PDZK1, LNX2, HTRA2, PARD6A, PDLIM7, SNTA1, MAGI2, GIPC1,
AHNAK, PDLIM4, SYNPO2, SYNPO2L, PREX2, SYNJ2BP, DLG1, TJP3, PATJ, HTRA3, NHERF1, MPP1, DLG2, SIPA1L2, TAX1BP3, PPP1R9B, SHROOM2, MPP2, CYTIP, IL16, ARHGEF12, PREX1, RADIL, SNTB1, PTPN3,
WHRN, GRID2IP

Gene group: PDZ domain containing (PDZ)
The PDZ domain is a common structural domain of 80-90 amino-acids found in the signaling proteins of bacteria, yeast, plants, viruses and animals. Proteins containing PDZ domains play a key role in anchoring receptor proteins in the membrane to cytoskeletal components. PDZ is an acronym combining the first letters of three proteins – post synaptic density protein (PSD95), Drosophila disc large tumor suppressor (Dlg1), and zonula occludens-1 protein (zo-1) – which were first discovered to share the domain. PDZ domains have previously been referred to as DHR (Dlg homologous region) or GLGF ( glycine - leucine -glycine- phenylalanine ) domains. Proteins with these domains help hold together and organize signaling complexes at cellular membranes. Protein domains, connected by intrinsically disordered flexible linker regions, induce long-range allostery via protein domain dynamics. PDZ domains also play a highly significant role in the anchoring of cell surface receptors (such as CFTR and FZD7 ) to the actin cytoskeleton via mediators like NHERF and ezrin.   In general PDZ domains bind to a short region of the C-terminus of other specific proteins. These short regions bind to the PDZ domain by beta sheet augmentation. This means that the beta sheet in the PDZ domain is extended by the addition of a further beta strand from the tail of the binding partner protein.
Identifier: HGNC group 1220
